Disease: pancreatic agenesis 1
Species: Xenopus laevis
Database: Alliance of Genome Resources disease annotations
Description: A pancreatic agenesis characterized by intrauterine growth retardation that has material basis in homozygous or compound heterozygous mutation in the PDX1 gene on chromosome 13q12.
Identifier: DOID:0061003
Synonyms: PAGEN1
Parent terms: is a autosomal recessive disease; is a pancreatic agenesis
Evidence codes: IEA electronic annotation

Associated genes (2):
- pdx1.L (pancreatic and duodenal homeobox 1 L homeolog): implicated via orthology, IEA based on PDX1 (Hsa)
- pdx1.S (pancreatic and duodenal homeobox 1 S homeolog): implicated via orthology, IEA based on PDX1 (Hsa)
